Organism: Canis lupus familiaris
Source: Gene Ontology annotations
Aspect: biological process
Further genes annotated only to more specific terms: 326
Evidence codes: IEA electronic annotation

Genes annotated directly (2):
- BMPR2 (bone morphogenetic protein receptor type 2): involved in, IEA
- POPDC1 (popeye domain cAMP effector 1): involved in, IEA

GO term: positive regulation of locomotion
Any process that activates or increases the frequency, rate or extent of locomotion of a cell or organism.
Identifier: GO:0040017
Synonyms: up regulation of locomotion; up-regulation of locomotion; upregulation of locomotion
Parent terms: is a regulation of locomotion; is a positive regulation of biological process
Regulates: positively regulates locomotion
Child terms with annotated genes: positive regulation of chemotaxis (73); positive regulation of cell motility (322)
